abnormal strial intermediate cell morphology
Mus musculus (genes given as human orthologs), Harmonizome dataset MPO Gene-Phenotype Associations

any structural anomaly in the melanocytes known to migrate from the neural crest during ontogeny to become located between the epithelial marginal cell layer and the mesodermal basal cell layer within the intrastrial space; the predominant cellular component of the electrogenic machinery that generates an endocochlear potential (80-100 mV) (Mammalian Phenotype Ontology, MP_0004367)

Link: http://www.informatics.jax.org/searches/Phat.cgi?id=MP:0004367
Set type: phenotype
Association: gene-phenotype associations from phenotyping studies of knockout mice
Measurement: association by various assays depending on phenotype

Genes (8):
- NDP (norrin cystine knot growth factor NDP)
- SLC26A4 (solute carrier family 26 member 4)
- TYRP1 (tyrosinase related protein 1)
- EDNRB (endothelin receptor type B)
- KIT (KIT proto-oncogene, receptor tyrosine kinase)
- FAS (Fas cell surface death receptor)
- MITF (melanocyte inducing transcription factor)
- S1PR2 (sphingosine-1-phosphate receptor 2)
